Gene list: p2ry12
Species: Homo sapiens
Database: Harmonizome dataset GeneRIF Biological Term Annotations
Description: purinergic receptor P2Y, G-protein coupled, 12. The product of this gene belongs to the family of G-protein coupled receptors. This family has several receptor subtypes with different pharmacological selectivity, which overlaps in some cases, for various adenosine and uridine nucleotides. This receptor is involved in platelet aggregation, and is a potential target for the treatment of thromboembolisms and other clotting disorders. Mutations in this gene are implicated in bleeding disorder, platelet type 8 (BDPLT8). Alternative splicing results in multiple transcript variants of this gene. [provided by RefSeq, Jul 2013] (NCBI Entrez Gene Database, 64805)
Set type: biological term
Association: gene-biological term associations from literature-supported statements describing functions of genes
Measurement: association by literature curation

Genes (4):
- CYP2C19 (cytochrome P450 family 2 subfamily C member 19)
- ITGB3 (integrin subunit beta 3)
- P2RY1 (purinergic receptor P2Y1)
- P2RY12 (purinergic receptor P2Y12)
